myotonic disease
Mus musculus, Alliance of Genome Resources disease annotations

A muscular dystrophy that is characterized by progressive muscle wasting and weakness.

Identifier: DOID:450
Synonyms: myotonic disorder; myotonic disorders; myotonic myopathies; myotonic myopathy
Parent terms: is a muscular disease; is a muscular dystrophy
Child terms with annotated genes: myotonic dystrophy type 2 (5); paramyotonia congenita of Von Eulenburg (1); myotonic dystrophy type 1 (16); myotonia congenita (13)
Evidence codes: IEA electronic annotation; TAS traceable author statement

Associated genes (3):
- Mbnl1 (muscleblind like splicing regulator 1): implicated, TAS (Mbnl1<tm1Sws>) PMID:14671308 | implicated via orthology, IEA based on mbl-1 (Cel), mbnl1 (Dre)
- Mbnl3 (muscleblind like splicing factor 3): implicated via orthology, IEA based on mbl-1 (Cel), mbnl3 (Dre)
- Mbnl2 (muscleblind like splicing factor 2): implicated via orthology, IEA based on mbl-1 (Cel), mbnl2 (Dre)

Further genes annotated to more specific terms (28):
Six5, Cnbp, Celf6, Clcn1, Myh1, Myh6, Dmpk, Acta1, Ldb3, Celf4, Pitx2, Scn4a, Rbfox2, Six4, Myh15, Myh8, Hmgn2, Myh2, Myh4, Celf1, Zcchc13, Myh13, Msto1, Myh7b, Celf5,
Myh3, Celf3, Myh7
